Gene list: platelet activating factor metabolic process
Species: Homo sapiens
Database: Harmonizome dataset GO Biological Process Annotations 2023
Description: The chemical reactions and pathways involving platelet activating factor, 1-O-alkyl-2-acetyl-sn-glycerol 3-phosphocholine, where alkyl = hexadecyl or octadecyl. Platelet activating factor is an inflammatory mediator released from a variety of cells in response to various stimuli. (Gene Ontology, GO_0046469)
Link: http://amigo.geneontology.org/amigo/term/GO_0046469
Set type: biological process
Association: gene-biological process associations from curated gene annotations
Measurement: association by literature curation

Genes (8):
CHPT1, LPCAT2, PAFAH1B1, PLA2G10, PLA2G4A, PLA2G4C, PLA2G6, PLA2G7
